Phenotype: sensitive to cytochalasin B
Species: Schizosaccharomyces pombe
Database: PomBase single-locus phenotype annotations
Description: A phenotype observed in the vegetative growth phase of the life cycle in which cells show increased sensitivity to cytochalasin B. Cells stop growing (and may die) at a concentration of cytochalasin B that allows wild type cells to grow.
Identifier: FYPO:0001498
Synonyms: hypersensitive to cytochalasin B; sensitive to cytochalasin B during vegetative growth
Parent terms: is a increased sensitivity to chemical during vegetative growth

Genes whose perturbation gives this phenotype (2):
- bfr1 (plasma membrane brefeldin A efflux transporter Bfr1): bfr1delta (deletion, cell growth assay) PMID:9532803
- pap1 (DNA-binding transcription factor, oxidative stress-responsive Pap1/Caf3): pap1delta (deletion, cell growth assay) PMID:9532803
